# UCAAGUA

Organism: Gallus gallus
Source: miEAA, miRBase Seed family mature

microRNAs (2):
gga-miR-26a-2-5p, gga-miR-26a-5p
